# cortical plate (part 2 of 5)

Organism: Mus musculus
Source: Alliance of Genome Resources curated wild-type expression
Aspect: anatomical structure

Genes expressed here, continued:
- Dchs1: (TS22, RNA in situ) PMID:34321999
- Dclk1: (TS22, RNA in situ) PMID:18075264; (TS22, RNA in situ) PMID:34321999; 5 more
- Dclk2: (TS25, RNA in situ) PMID:18075264; (TS24, RNA in situ) PMID:18075264; 1 more
- Dctd: (TS22, RNA in situ) PMID:34321999
- Dctn1: (TS22, RNA in situ) PMID:34321999
- Dcx: (TS23, immunohistochemistry) PMID:18231966; (TS21, immunohistochemistry) PMID:18651664; 16 more
- Ddhd1 (DDHD domain containing 1): (TS22, RNA in situ) PMID:34321999
- Ddi1: (TS24, RNA in situ) PMID:29788202
- Ddr1: (TS22, RNA in situ) PMID:34321999
- Ddx11: (TS22, RNA in situ) PMID:34321999
- Ddx19b: (TS22, RNA in situ) PMID:34321999
- Ddx21: (TS22, RNA in situ) PMID:34321999
- Ddx25: (TS22, RNA in situ) PMID:34321999
- Ddx39a (DEAD box helicase 39a): (TS22, RNA in situ) PMID:34321999
- Ddx3x: (TS22, RNA in situ) PMID:34321999
- Ddx5: (TS22, RNA in situ) PMID:34321999
- Deaf1: (TS23, RNA in situ) PMID:41195579
- Def8: (TS22, RNA in situ) PMID:34321999
- Dgcr8: (TS22, RNA in situ) PMID:34321999
- Dhx29: (TS22, RNA in situ) PMID:34321999
- Dhx57: (TS22, RNA in situ) PMID:34321999
- Diaph1: (TS25, RNA in situ) PMID:24781755; (TS27, RNA in situ) PMID:24781755
- Dicer1: (TS22, RNA in situ) PMID:34321999
- Dip2a: (TS22, RNA in situ) PMID:34321999
- Dip2b: (TS22, RNA in situ) PMID:34321999
- Disc1: (TS26, RNA in situ) PMID:14960334
- Disp2: (TS22, RNA in situ) PMID:34321999
- Dixdc1: (TS22, RNA in situ) PMID:34321999; (TS21, RNA in situ) PMID:15857680
- Dkk3: (TS24, RNA in situ) PMID:20436479; (TS22, RNA in situ) PMID:20436479; 1 more
- Dld: (TS22, RNA in situ) PMID:34321999
- Dlg1: (TS22, RNA in situ) PMID:34321999
- Dlg4: (TS22, RNA in situ) PMID:34321999
- Dlgap1: (TS22, RNA in situ) PMID:34321999
- Dlgap4: (TS22, RNA in situ) PMID:35585091; (TS22, RNA in situ) PMID:34321999; 5 more
- Dlk1: (TS20, RNA in situ) PMID:20436479; (TS24, RNA in situ) PMID:20436479; 1 more
- Dlk2: (TS22, RNA in situ) PMID:34321999
- Dlx1: (TS24, RNA in situ) PMID:20436479; (TS22, RNA in situ) PMID:20436479; 2 more
- Dlx2: (TS26, knock-in reporter) PMID:12902388; (TS20, RNA in situ) PMID:20436479; 5 more
- Dlx5: (TS24, RNA in situ) PMID:20436479; (TS22, RNA in situ) PMID:20436479; 1 more
- Dlx6os1: (TS22, RNA in situ) PMID:20436479; (TS20, RNA in situ) PMID:20436479; 1 more
- Dmbx1: (TS24, RNA in situ) PMID:20436479; (TS22, RNA in situ) PMID:20436479; 1 more
- Dmrt3: (TS22, RNA in situ) PMID:34321999
- Dmrta2: (TS22, RNA in situ) PMID:34321999
- Dmxl2: (TS22, RNA in situ) PMID:34321999
- Dnajc16 (DnaJ heat shock protein family (Hsp40) member C16): (TS22, RNA in situ) PMID:34321999
- Dnajc2: (TS22, RNA in situ) PMID:34321999
- Dnajc3: (TS22, RNA in situ) PMID:34321999
- Dnajc6: (TS22, RNA in situ) PMID:34321999
- Dner: (TS22, RNA in situ) PMID:34321999
- Dnm3: (TS22, RNA in situ) PMID:34321999
- Dock7: (TS21, immunohistochemistry) PMID:22842144
- Donson: (TS23, RNA in situ) PMID:28630177
- Dop1b: (TS22, RNA in situ) PMID:34321999
- Dpf1: (TS22, RNA in situ) PMID:30186101; (TS22, RNA in situ) PMID:34321999
- Dpf2 (double PHD fingers 2): (TS22, RNA in situ) PMID:34321999
- Dpf3: (TS22, RNA in situ) PMID:30186101; (TS22, RNA in situ) PMID:34321999
- Dpp6: (TS22, RNA in situ) PMID:34321999
- Dpy19l1: (TS22, RNA in situ) PMID:22028030; (TS22, immunohistochemistry) PMID:22028030; 1 more
- Dpysl2: (TS22, RNA in situ) PMID:34321999; (TS24, immunohistochemistry) PMID:9555025; 1 more
- Dpysl3 (dihydropyrimidinase-like 3): (TS22, RNA in situ) PMID:34321999
- Dpysl4: (TS22, RNA in situ) PMID:20798045; (TS22, RNA in situ) PMID:34321999
- Dpysl5: (TS24, RNA in situ) PMID:18055048; (TS22, RNA in situ) PMID:34321999; 1 more
- Draxin: (TS22, RNA in situ) PMID:34321999
- Drd1: (TS22, RNA in situ) PMID:34321999
- Drosha: (TS22, RNA in situ) PMID:34321999
- Dscam: (TS22, RNA in situ) PMID:34321999
- Dtd1: (TS22, RNA in situ) PMID:34321999
- Dtx1 (deltex 1, E3 ubiquitin ligase): (TS22, RNA in situ) PMID:34321999
- Dtx2: (TS22, RNA in situ) PMID:34321999
- Dtx3 (deltex 3, E3 ubiquitin ligase): (TS22, RNA in situ) PMID:34321999
- Dtx4: (TS24, RNA in situ) PMID:18055048; (TS26, RNA in situ) PMID:18055048
- Dusp18: (TS22, RNA in situ) PMID:34321999
- Dusp4: (TS24, RNA in situ) PMID:20436479; (TS20, RNA in situ) PMID:20436479; 1 more
- Dusp6: (TS22, RNA in situ) PMID:34321999
- Dusp9: (TS22, RNA in situ) PMID:20798045
- Dvl1: (TS25, RNA in situ) PMID:16487141
- Dvl2: (TS22, RNA in situ) PMID:34321999; (TS25, RNA in situ) PMID:16487141
- Dvl3: (TS25, RNA in situ) PMID:16487141
- Dync1h1: (TS22, RNA in situ) PMID:29229923
- Dync1i1: (TS22, RNA in situ) PMID:34321999
- Dync2i2: (TS22, RNA in situ) PMID:19521500
- Dyrk1a: (TS22, RNA in situ) PMID:19383720; (TS22, RNA in situ) PMID:34321999
- Dyrk2: (TS22, RNA in situ) PMID:34321999
- Dzip1: (TS22, RNA in situ) PMID:34321999
- E2f2: (TS24, RNA in situ) PMID:39664574
- Eaf1: (TS22, RNA in situ) PMID:34321999
- Ebf3 (early B cell factor 3): (TS22, RNA in situ) PMID:20436479; (TS20, RNA in situ) PMID:20436479; 1 more
- Ebf4: (TS24, RNA in situ) PMID:15226823
- Echdc2: (TS22, RNA in situ) PMID:34321999
- Ecpas: (TS22, RNA in situ) PMID:34321999
- Edil3: (TS22, RNA in situ) PMID:34321999
- Eef1d: (TS22, RNA in situ) PMID:34321999
- Eef2k: (TS23, RNA in situ) PMID:12213630
- Efhc1: (TS24, immunohistochemistry) PMID:20015616
- Efna2: (TS24, immunohistochemistry) PMID:28924206; (TS22, RNA in situ) PMID:34321999; 1 more
- Efna3: (TS22, RNA in situ) PMID:34321999
- Efna5: (TS25, RNA in situ) PMID:24707048; (TS22, RNA in situ) PMID:19521500; 3 more
- Efnb1: (TS22, immunohistochemistry) PMID:11306625; (TS20, RNA in situ) PMID:20436479; 2 more
- Efnb2: (TS27, RNA in situ) PMID:37149633; (TS21, RNA in situ) PMID:32404061; 1 more
- Efnb3: (TS22, RNA in situ) PMID:34321999; (TS26, RNA in situ) PMID:11438928
- Efr3b: (TS22, RNA in situ) PMID:34321999
- Egfr: (TS23, immunohistochemistry) PMID:17159139
- Egr2: (TS22, RNA in situ) PMID:34321999
- Ehd3: (TS22, RNA in situ) PMID:34321999
- Ehmt1: (TS22, RNA in situ) PMID:30186101; (TS22, RNA in situ) PMID:34321999
- Ehmt2: (TS22, RNA in situ) PMID:34321999; (TS22, RNA in situ) PMID:30186101
- Eif1ax: (TS22, RNA in situ) PMID:34321999
- Eif1b: (TS26, RNA in situ) PMID:18055048; (TS24, RNA in situ) PMID:18055048
- Eif2ak3: (TS22, RNA in situ) PMID:34321999
- Eif2s3y: (TS22, RNA in situ) PMID:34321999
- Eif3c: (TS22, RNA in situ) PMID:19521500
- Eif3f (eukaryotic translation initiation factor 3, subunit F): (TS22, RNA in situ) PMID:34321999
- Eif3m: (TS22, RNA in situ) PMID:34321999
- Eif4e: (TS22, immunohistochemistry) PMID:25456498
- Eif4ebp1: (TS20, immunohistochemistry) PMID:36482253; (TS23, immunohistochemistry) PMID:36482253; 1 more
- Eif4g2: (TS22, RNA in situ) PMID:34321999
- Eif4g3: (TS22, RNA in situ) PMID:34321999
- Elavl2: (TS22, RNA in situ) PMID:34321999; (TS24, RNA in situ) PMID:21368052
- Elavl3: (TS21, immunohistochemistry) PMID:33462115
- Elavl4: (TS23, immunohistochemistry) PMID:8660864; (TS21, immunohistochemistry) PMID:33462115
- Elfn2: (TS22, RNA in situ) PMID:34321999
- Elmo1: (TS22, RNA in situ) PMID:16443196; (TS22, RNA in situ) PMID:34321999
- Elmo2: (TS22, RNA in situ) PMID:16443196
- Elmod1: (TS22, RNA in situ) PMID:34321999
- Elmod2: (TS22, RNA in situ) PMID:34321999
- Elmod3: (TS22, RNA in situ) PMID:34321999
- Eloc: (TS22, RNA in situ) PMID:34321999
- Elovl6: (TS22, RNA in situ) PMID:34321999
- Elp1: (TS26, RNA in situ) PMID:19185337; (TS22, immunohistochemistry) PMID:19185337; 1 more
- Elp2: (TS22, RNA in situ) PMID:19521500
- Elp3: (TS22, immunohistochemistry) PMID:19185337; (TS22, immunohistochemistry) PMID:28507509
- Elp4 (elongator acetyltransferase complex subunit 4): (TS22, immunohistochemistry) PMID:19185337
- Elp5: (TS22, immunohistochemistry) PMID:19185337
- Emg1: (TS24, immunohistochemistry) PMID:25708872
- Eml4: (TS24, RNA in situ) PMID:15226823
- Emp1: (TS23, immunohistochemistry) PMID:10521561
- Emx1: (TS20, RNA in situ) PMID:8743751; (TS26, immunohistochemistry) PMID:9831645; 6 more
- Emx2: (TS22, RNA in situ) PMID:20436479; (TS20, RNA in situ) PMID:20436479; 2 more
- Enah (ENAH actin regulator): (TS22, RNA in situ) PMID:34321999
- Enc1: (TS22, RNA in situ) PMID:34321999
- Endod1: (TS24, RNA in situ) PMID:15226823
- Eno2: (TS22, RNA in situ) PMID:34321999
- Enpp2: (TS22, RNA in situ) PMID:19521500; (TS22, immunohistochemistry) PMID:25788872
- Entpd1: (TS22, RNA in situ) PMID:34321999
- Eomes: (TS22, immunohistochemistry) PMID:29305158; (TS26, immunohistochemistry) PMID:25556659; 1 more
- Ep300: (TS22, RNA in situ) PMID:30186101; (TS22, RNA in situ) PMID:34321999
- Ep400: (TS22, RNA in situ) PMID:30186101; (TS22, RNA in situ) PMID:34321999
- Epb41l3: (TS22, RNA in situ) PMID:34321999
- Epc1: (TS22, RNA in situ) PMID:34321999; (TS22, RNA in situ) PMID:30186101
- Epcam: (TS22, RNA in situ) PMID:34321999
- Epdr1: (TS20, RNA in situ) PMID:20436479; (TS24, RNA in situ) PMID:20436479; 1 more
- Epha3: (TS20, RNA in situ) PMID:15892098; (TS20, RNA in situ) PMID:20436479; 8 more
- Epha4: (TS26, RNA in situ) PMID:11438928; (TS22, RNA in situ) PMID:34321999; 2 more
- Epha5: (TS22, RNA in situ) PMID:9221918; (TS22, RNA in situ) PMID:20436479; 3 more
- Epha7: (TS22, RNA in situ) PMID:19521500; (TS25, RNA in situ) PMID:24707048
- Epha8: (TS24, RNA in situ) PMID:20436479; (TS20, RNA in situ) PMID:20436479; 1 more
- Ephb1: (TS22, RNA in situ) PMID:34321999
- Ephb2: (TS22, RNA in situ) PMID:20436479; (TS24, RNA in situ) PMID:20436479; 1 more
- Ephb3: (TS24, RNA in situ) PMID:8947026
- Ephb6: (TS23, RNA in situ) PMID:37149633; (TS22, RNA in situ) PMID:37149633; 1 more
- Epm2aip1: (TS22, RNA in situ) PMID:34321999
- Epn2: (TS22, RNA in situ) PMID:34321999
- Epop: (TS22, RNA in situ) PMID:30186101; (TS22, RNA in situ) PMID:34321999
- Eprs1: (TS22, RNA in situ) PMID:34321999
- Eps15: (TS22, RNA in situ) PMID:34321999
- Eps15l1: (TS22, immunohistochemistry) PMID:10906484
- Eps8: (TS22, RNA in situ) PMID:34321999
- Erbb2: (TS20, RNA in situ) PMID:20436479; (TS24, RNA in situ) PMID:20436479; 1 more
- Erbb4: (TS26, RNA in situ) PMID:9342050
- Erc2: (TS22, RNA in situ) PMID:34321999
- Esrra: (TS22, RNA in situ) PMID:34321999
- Ethe1: (TS22, RNA in situ) PMID:34321999
- Etv1: (TS24, RNA in situ) PMID:21104742; (TS25, RNA in situ) PMID:21104742; 2 more
- Etv5: (TS22, RNA in situ) PMID:34321999
- Eva1c (eva-1 homolog C): (TS22, immunohistochemistry) PMID:24040182
- Evi5l (ecotropic viral integration site 5 like): (TS22, RNA in situ) PMID:34321999
- Exoc4: (TS22, RNA in situ) PMID:34321999
- Exoc5: (TS22, RNA in situ) PMID:34321999
- Exoc6: (TS22, RNA in situ) PMID:34321999
- Ext1 (exostosin glycosyltransferase 1): (TS22, RNA in situ) PMID:34321999
- Extl3: (TS22, RNA in situ) PMID:15246697; (TS22, RNA in situ) PMID:14618397; 2 more
- Eya2: (TS22, RNA in situ) PMID:34321999
- Ezh2: (TS22, RNA in situ) PMID:30186101; (TS22, RNA in situ) PMID:34321999
- Ezr (ezrin): (TS26, RNA in situ) PMID:15465499
- F2r: (TS22, RNA in situ) PMID:20436479; (TS24, RNA in situ) PMID:20436479; 1 more
- Fabp3: (TS22, RNA in situ) PMID:20798045; (TS22, RNA in situ) PMID:34321999
- Fabp5: (TS22, RNA in situ) PMID:34321999
- Fadd: (TS22, RNA in situ) PMID:34321999
- Fam107a: (TS24, RNA in situ) PMID:20436479; (TS22, RNA in situ) PMID:20436479; 1 more
- Fam107b: (TS22, RNA in situ) PMID:34321999
- Fam110b: (TS22, RNA in situ) PMID:34321999
- Fam117b: (TS22, RNA in situ) PMID:34321999
- Fam120a: (TS22, RNA in situ) PMID:34321999
- Fam131a: (TS22, RNA in situ) PMID:34321999
- Fam174b: (TS22, RNA in situ) PMID:34321999
- Fam184b: (TS22, RNA in situ) PMID:34321999
- Fam241b: (TS22, RNA in situ) PMID:34321999
- Fam53b: (TS22, RNA in situ) PMID:34321999
- Fam98a (family with sequence similarity 98, member A): (TS22, RNA in situ) PMID:34321999
- Fancb: (TS22, RNA in situ) PMID:34321999
- Farp2: (TS22, RNA in situ) PMID:12935915; (TS27, RNA in situ) PMID:12935915; 3 more
- Fastk: (TS22, RNA in situ) PMID:34321999
- Fat3: (TS22, RNA in situ) PMID:17131403; (TS22, RNA in situ) PMID:34321999
- Fbxl12: (TS22, RNA in situ) PMID:34321999
- Fbxl5: (TS22, RNA in situ) PMID:34321999
- Fbxo10: (TS22, RNA in situ) PMID:34321999
- Fbxo21: (TS22, RNA in situ) PMID:34321999
- Fbxo25 (F-box protein 25): (TS22, RNA in situ) PMID:34321999
- Fbxw7: (TS22, RNA in situ) PMID:34321999
- Fcer1g: (TS22, RNA in situ) PMID:34321999
- Fcho1: (TS22, RNA in situ) PMID:34321999
- Fchsd2: (TS22, RNA in situ) PMID:34321999
- Fem1b: (TS24, RNA in situ) PMID:20436479; (TS22, RNA in situ) PMID:20436479; 1 more
- Fezf2: (TS23, RNA in situ) PMID:24618363; (TS23, RNA in situ) PMID:15188439; 4 more
- Fgf10 (fibroblast growth factor 10): (TS22, RNA in situ) PMID:34321999
- Fgf11: (TS22, RNA in situ) PMID:34321999
- Fgf12: (TS22, RNA in situ) PMID:34321999
- Fgf13 (fibroblast growth factor 13): (TS22, RNA in situ) PMID:34321999
- Fgf14: (TS22, RNA in situ) PMID:34321999
- Fgf15: (TS22, RNA in situ) PMID:20436479; (TS24, RNA in situ) PMID:20436479; 1 more
- Fgf18: (TS22, RNA in situ) PMID:34321999
- Fgf2: (TS22, immunohistochemistry) PMID:9687490
- Fgfr1: (TS20, RNA in situ) PMID:20436479; (TS24, RNA in situ) PMID:9687490; 4 more
- Fgfr2: (TS24, RNA in situ) PMID:9687490
- Fgfrl1: (TS22, RNA in situ) PMID:34321999
- Fhod3: (TS22, RNA in situ) PMID:34321999
- Fig4: (TS22, RNA in situ) PMID:34321999
- Fitm2: (TS22, RNA in situ) PMID:34321999
- Fjx1: (TS22, RNA in situ) PMID:34321999
- Fkbp15: (TS26, RNA in situ) PMID:16756961
- Fkbp3 (FK506 binding protein 3): (TS23, RNA in situ) PMID:15908283; (TS22, RNA in situ) PMID:34321999
- Flna (filamin, alpha): (TS25, immunohistochemistry) PMID:17145501; (TS22, RNA in situ) PMID:34321999
- Flnb: (TS25, immunohistochemistry) PMID:17145501
- Flot1: (TS22, immunohistochemistry) PMID:21068336
- Flot2 (flotillin 2): (TS22, immunohistochemistry) PMID:21068336
- Flrt2: (TS23, RNA in situ) PMID:21673655; (TS25, RNA in situ) PMID:21673655; 3 more
- Flrt3: (TS23, RNA in situ) PMID:21673655
- Fmr1: (TS22, RNA in situ) PMID:34321999
- Fn1: (TS24, RNA in situ) PMID:18055048; (TS26, RNA in situ) PMID:18055048
- Fnbp1l: (TS22, RNA in situ) PMID:34321999
- Fosl2: (TS22, RNA in situ) PMID:34321999
- Foxb1 (forkhead box B1): (TS20, RNA in situ) PMID:20436479; (TS24, RNA in situ) PMID:20436479; 1 more
- Foxb2: (TS22, RNA in situ) PMID:34321999
- Foxd1: (TS22, RNA in situ) PMID:20436479; (TS24, RNA in situ) PMID:20436479; 1 more
- Foxg1: (TS20, RNA in situ) PMID:20436479; (TS24, RNA in situ) PMID:20436479; 4 more
- Foxj3: (TS20, immunohistochemistry) PMID:41803108; (TS21, immunohistochemistry) PMID:41803108; 5 more
- Foxp1: (TS20, RNA in situ) PMID:12687690; (TS24, immunohistochemistry) PMID:26010426; 16 more
- Foxp2 (forkhead box P2): (TS27, RNA in situ) PMID:12687690; (TS24, immunohistochemistry) PMID:33525513; 8 more
- Foxp4: (TS22, RNA in situ) PMID:34321999
- Frmd5: (TS22, RNA in situ) PMID:34321999
- Frmd7: (TS25, immunohistochemistry) PMID:19892780
- Frs2: (TS26, RNA in situ) PMID:15094036; (TS22, immunohistochemistry) PMID:19187780; 1 more
- Frs3: (TS26, RNA in situ) PMID:15094036
- Fry: (TS22, RNA in situ) PMID:34321999
- Fscn1: (TS24, RNA in situ) PMID:15465486; (TS22, RNA in situ) PMID:34321999
- Fst: (TS22, RNA in situ) PMID:20436479; (TS24, RNA in situ) PMID:20436479; 1 more
- Fstl5: (TS22, RNA in situ) PMID:21862448; (TS22, RNA in situ) PMID:34321999
- Fth1: (TS22, RNA in situ) PMID:19521500
- Fto: (TS22, RNA in situ) PMID:34321999
- Fubp1: (TS22, RNA in situ) PMID:34321999
- Fus (fused in sarcoma): (TS22, RNA in situ) PMID:34321999
- Fut4: (TS26, immunohistochemistry) PMID:9174259
- Fxn: (TS24, RNA in situ) PMID:9331900
- Fxr1: (TS22, RNA in situ) PMID:34321999
- Fxr2: (TS22, RNA in situ) PMID:34321999
- Fyn: (TS22, RNA in situ) PMID:34321999; (TS20, immunohistochemistry)
- Fzd3: (TS20, RNA in situ) PMID:20436479; (TS24, RNA in situ) PMID:20436479; 2 more
- Fzd5 (frizzled class receptor 5): (TS22, RNA in situ) PMID:34321999
- Fzd7 (frizzled class receptor 7): (TS27, immunohistochemistry) PMID:33525513; (TS24, immunohistochemistry) PMID:33525513
- Fzd8: (TS22, RNA in situ) PMID:34321999
- G2e3: (TS22, RNA in situ) PMID:20436479; (TS20, RNA in situ) PMID:20436479; 1 more
- Gab1: (TS22, RNA in situ) PMID:34321999
- Gabarapl1: (TS22, RNA in situ) PMID:34321999
- Gabbr1: (TS22, RNA in situ) PMID:34321999
- Gabra3: (TS22, RNA in situ) PMID:34321999
- Gabra5: (TS25, RNA in situ) PMID:21862448
- Gabrb1: (TS22, RNA in situ) PMID:34321999
- Gabrb2: (TS22, RNA in situ) PMID:34321999
- Gabrb3: (TS22, RNA in situ) PMID:21966449; (TS22, RNA in situ) PMID:34321999
- Gabrg2: (TS22, RNA in situ) PMID:34321999
- Gad1: (TS22, immunohistochemistry) PMID:24314728; (TS26, knock-in reporter) PMID:18335562; 7 more
- Gad2: (TS22, RNA in situ) PMID:20436479; (TS24, RNA in situ) PMID:20436479; 1 more
- Galk1: (TS22, RNA in situ) PMID:34321999
- Galnt10 (polypeptide N-acetylgalactosaminyltransferase 10): (TS22, RNA in situ) PMID:34321999
- Galnt17: (TS22, RNA in situ) PMID:34321999
- Galnt7: (TS22, RNA in situ) PMID:19521500; (TS22, RNA in situ) PMID:34321999
- Galnt9: (TS22, RNA in situ) PMID:34321999
- Gap43 (growth associated protein 43): (TS23, immunohistochemistry) PMID:9831645; (TS22, RNA in situ) PMID:34321999; 1 more
- Gas5: (TS22, RNA in situ) PMID:34321999
- Gas7 (growth arrest specific 7): (TS22, RNA in situ) PMID:34321999
- Gata2: (TS23, immunohistochemistry) PMID:27321927
- Gata4: (TS23, immunohistochemistry) PMID:27321927
- Gatad2a: (TS22, RNA in situ) PMID:30186101; (TS22, RNA in situ) PMID:34321999
- Gatad2b (GATA zinc finger domain containing 2B): (TS24, immunohistochemistry) PMID:38238293
- Gdap1: (TS22, RNA in situ) PMID:34321999
- Gdap1l1: (TS22, RNA in situ) PMID:34321999
- Gdf10: (TS20, RNA in situ) PMID:20436479; (TS22, RNA in situ) PMID:20436479; 1 more
- Gdi1: (TS22, RNA in situ) PMID:34321999
- Gdpd1: (TS22, RNA in situ) PMID:34321999
- Gfap: (TS22, immunohistochemistry) PMID:7976186
- Gfra1: (TS20, RNA in situ) PMID:20436479; (TS24, RNA in situ) PMID:20436479; 1 more
- Ggt7: (TS22, RNA in situ) PMID:34321999
- Gins2: (TS22, RNA in situ) PMID:34321999
- Gins3: (TS22, RNA in situ) PMID:19521500; (TS22, RNA in situ) PMID:34321999
- Gipr: (TS22, RNA in situ) PMID:34321999
- Gja1 (gap junction protein, alpha 1): (TS22, immunohistochemistry) PMID:28507509; (TS24, immunohistochemistry) PMID:12638734
- Gja5: (TS22, RNA in situ) PMID:34321999
- Gjd2: (TS22, RNA in situ) PMID:34321999
- Gli1: (TS25, RNA in situ) PMID:11748155
- Gli3: (TS24, RNA in situ) PMID:20436479; (TS22, RNA in situ) PMID:20436479; 1 more
- Glra2: (TS22, RNA in situ) PMID:21862448; (TS22, RNA in situ) PMID:34321999
- Gls: (TS22, RNA in situ) PMID:34321999
- Gmcl1: (TS22, RNA in situ) PMID:34321999
- Gmppb: (TS22, RNA in situ) PMID:19521500
- Gmps (guanine monophosphate synthetase): (TS22, RNA in situ) PMID:34321999; (TS22, RNA in situ) PMID:19521500
- Gnai1 (G protein subunit alpha i1): (TS24, RNA in situ) PMID:33025585
- Gnal: (TS22, RNA in situ) PMID:34321999
- Gnao1: (TS20, RNA in situ) PMID:20436479; (TS22, RNA in situ) PMID:34321999; 2 more
- Gnaq: (TS22, RNA in situ) PMID:34321999
- Gnas: (TS22, RNA in situ) PMID:34321999
- Gnb2 (guanine nucleotide binding protein (G protein), beta 2): (TS22, immunohistochemistry) PMID:28334111; (TS26, immunohistochemistry) PMID:28334111; 3 more
- Gne: (TS22, RNA in situ) PMID:34321999
- Gng2 (guanine nucleotide binding protein (G protein), gamma 2): (TS22, RNA in situ) PMID:34321999
- Gng3: (TS22, RNA in situ) PMID:34321999
- Gng4: (TS22, RNA in situ) PMID:34321999
- Gnl3: (TS22, RNA in situ) PMID:34321999
- Gnpnat1: (TS22, RNA in situ) PMID:34321999
- Golga4: (TS22, RNA in situ) PMID:34321999
- Golga7b (golgin A7B): (TS22, RNA in situ) PMID:34321999
- Gpatch2l: (TS22, RNA in situ) PMID:34321999
- Gpc2: (TS22, RNA in situ) PMID:34321999
- Gpc4: (TS22, RNA in situ) PMID:34321999
- Gpc6: (TS22, RNA in situ) PMID:34321999
- Gpi1 (glucose-6-phosphate isomerase 1): (TS22, RNA in situ) PMID:34321999
- Gpm6a: (TS24, immunohistochemistry) PMID:1286213; (TS26, immunohistochemistry) PMID:1286213; 3 more
- Gpm6b: (TS20, RNA in situ) PMID:20436479; (TS22, immunohistochemistry) PMID:1286213; 6 more
- Gpr12: (TS22, RNA in situ) PMID:12574419
- Gpr173 (G-protein coupled receptor 173): (TS22, RNA in situ) PMID:34321999
- Gpr21: (TS22, RNA in situ) PMID:34321999
- Gpr22: (TS22, RNA in situ) PMID:34321999
- Gpr50: (TS22, RNA in situ) PMID:20436479; (TS20, RNA in situ) PMID:20436479; 1 more
- Gpr85 (G protein-coupled receptor 85): (TS22, RNA in situ) PMID:34321999; (TS22, RNA in situ) PMID:19521500; 1 more
- Gpsm1: (TS22, RNA in situ) PMID:34321999
- Grb14: (TS22, RNA in situ) PMID:34321999
- Gria1: (TS22, RNA in situ) PMID:34321999
- Gria2: (TS23, RNA in situ) PMID:15229646; (TS22, RNA in situ) PMID:34321999
- Gria4: (TS22, RNA in situ) PMID:34321999
- Grik5: (TS22, RNA in situ) PMID:34321999
- Grin1: (TS22, RNA in situ) PMID:34321999
- Grina: (TS22, RNA in situ) PMID:34321999; (TS24, RNA in situ) PMID:18055048; 1 more
- Grk5: (TS22, RNA in situ) PMID:34321999
- Grn: (TS23, knock-in reporter) PMID:20737593
- Gsc: (TS22, RNA in situ) PMID:20436479; (TS24, RNA in situ) PMID:20436479; 1 more
- Gse1: (TS22, RNA in situ) PMID:34321999
- Gsk3a: (TS22, RNA in situ) PMID:34321999
- Gsk3b (glycogen synthase kinase 3 beta): (TS23, RNA in situ) PMID:35401100; (TS22, RNA in situ) PMID:34321999; 1 more
- Gspt1 (G1 to S phase transition 1): (TS22, RNA in situ) PMID:34321999
- Gstm1: (TS22, RNA in situ) PMID:34321999
- Gstz1: (TS22, RNA in situ) PMID:34321999
- Gsx1: (TS22, RNA in situ) PMID:34321999
- Gsx2: (TS22, RNA in situ) PMID:20436479; (TS24, RNA in situ) PMID:20436479; 1 more
- Gtf2i: (TS22, RNA in situ) PMID:34321999
- Gtf3c2: (TS22, RNA in situ) PMID:34321999
- Gucy1a1: (TS23, RNA in situ) PMID:24155296
- Gucy1b1: (TS23, RNA in situ) PMID:24155296
- H1f10: (TS24, immunohistochemistry) PMID:28766996
- H2ac25: (TS22, RNA in situ) PMID:20436479; (TS24, RNA in situ) PMID:20436479; 1 more
- H3f3a: (TS22, RNA in situ) PMID:34321999
- Hacd4: (TS22, RNA in situ) PMID:34321999
- Hadha: (TS22, RNA in situ) PMID:21862448
- Hbegf: (TS24, immunohistochemistry) PMID:11684657
- Hbp1: (TS22, RNA in situ) PMID:34321999
- Hcn3: (TS22, RNA in situ) PMID:34321999
- Hdac1: (TS22, RNA in situ) PMID:34321999
- Hdac10: (TS22, RNA in situ) PMID:34321999; (TS22, RNA in situ) PMID:30186101
- Hdac11: (TS22, RNA in situ) PMID:30186101; (TS22, RNA in situ) PMID:34321999
- Hdac2: (TS21, RNA in situ) PMID:20979029; (TS21, RNA in situ) PMID:30186101; 3 more
- Hdac3 (histone deacetylase 3): (TS22, RNA in situ) PMID:30186101; (TS22, RNA in situ) PMID:34321999
- Hdac4: (TS22, RNA in situ) PMID:30186101; (TS22, RNA in situ) PMID:34321999
- Hdac5: (TS22, RNA in situ) PMID:30186101; (TS22, RNA in situ) PMID:34321999
- Hdac6: (TS22, RNA in situ) PMID:30186101; (TS22, RNA in situ) PMID:34321999
- Hdac7: (TS22, RNA in situ) PMID:30186101; (TS22, RNA in situ) PMID:34321999
- Hdac8: (TS22, RNA in situ) PMID:30186101; (TS22, RNA in situ) PMID:34321999
- Hectd4: (TS22, RNA in situ) PMID:34321999
- Hecw1: (TS22, RNA in situ) PMID:34321999
- Heg1: (TS22, RNA in situ) PMID:34321999
- Hepacam: (TS22, RNA in situ) PMID:34321999
- Herc1: (TS22, RNA in situ) PMID:34321999
- Herc3: (TS22, RNA in situ) PMID:34321999
- Hes5: (TS22, RNA in situ) PMID:20436479; (TS24, RNA in situ) PMID:20436479; 1 more
- Hes6: (TS25, RNA in situ) PMID:10851137; (TS23, RNA in situ) PMID:10851137
- Hey1: (TS23, RNA in situ) PMID:12947105
- Hey2: (TS23, RNA in situ) PMID:12947105
- Hhex (hematopoietically expressed homeobox): (TS24, RNA in situ) PMID:21862448
- Higd1a: (TS22, RNA in situ) PMID:34321999
- Hip1: (TS22, RNA in situ) PMID:34321999
- Hip1r: (TS21, RNA in situ) PMID:24712472; (TS25, RNA in situ) PMID:24712472; 3 more
- Hipk2: (TS24, RNA in situ) PMID:11798164
- Hivep2: (TS24, RNA in situ) PMID:14624490; (TS23, RNA in situ) PMID:14624490; 2 more
- Hivep3: (TS22, RNA in situ) PMID:12001065
- Hk1 (hexokinase 1): (TS22, RNA in situ) PMID:34321999
- Hk2: (TS22, RNA in situ) PMID:34321999
- Hmga1: (TS25, RNA in situ) PMID:8957086
- Hmgb1: (TS22, immunohistochemistry) PMID:12609598; (TS24, immunohistochemistry) PMID:19679874; 1 more
- Hmgb2: (TS20, RNA in situ) PMID:20436479; (TS24, RNA in situ) PMID:20436479; 1 more
- Hmgn2: (TS21, RNA in situ) PMID:31699896; (TS23, immunohistochemistry) PMID:31699896; 6 more
- Hnrnpa1: (TS22, RNA in situ) PMID:34321999
- Hnrnpa2b1: (TS22, RNA in situ) PMID:34321999
- Hnrnph2: (TS22, RNA in situ) PMID:34321999
- Hnrnpr: (TS22, RNA in situ) PMID:34321999
- Hnrnpu: (TS22, RT-PCR) PMID:21873192
- Homer2: (TS22, RNA in situ) PMID:34321999
- Hook2: (TS22, RNA in situ) PMID:34321999
- Hook3: (TS22, immunohistochemistry) PMID:20152126
- Hpca: (TS22, RNA in situ) PMID:34321999
- Hras: (TS22, RNA in situ) PMID:34321999
- Hs3st1: (TS24, RNA in situ) PMID:15944372; (TS22, RNA in situ) PMID:20798045; 1 more
- Hs3st2 (heparan sulfate (glucosamine) 3-O-sulfotransferase 2): (TS24, RNA in situ) PMID:15944372
- Hs3st3b1: (TS22, RNA in situ) PMID:34321999
- Hs3st4: (TS24, RNA in situ) PMID:15944372; (TS22, RNA in situ) PMID:34321999
- Hs3st5: (TS22, RNA in situ) PMID:34321999
- Hs6st1: (TS22, RNA in situ) PMID:34321999
- Hs6st2 (heparan sulfate 6-O-sulfotransferase 2): (TS24, RNA in situ) PMID:18055048; (TS22, RNA in situ) PMID:34321999; 1 more
- Hsd17b12: (TS22, RNA in situ) PMID:34321999
- Hsp90b1: (TS22, RNA in situ) PMID:34321999
- Hspa4: (TS22, RNA in situ) PMID:34321999
- Hspa8 (heat shock protein family A (Hsp70) member 8): (TS22, RNA in situ) PMID:34321999
- Hspb8: (TS22, RNA in situ) PMID:34321999
- Htatsf1: (TS22, RNA in situ) PMID:34321999
- Htr1a: (TS24, RNA in situ) PMID:16824687; (TS22, RNA in situ) PMID:16824687; 1 more
- Htr1b: (TS24, RNA in situ) PMID:16824687; (TS22, RNA in situ) PMID:16824687; 1 more
- Htr1d: (TS22, RNA in situ) PMID:16824687; (TS27, RNA in situ) PMID:16824687; 1 more
- Htr1f: (TS27, RNA in situ) PMID:16824687; (TS22, RNA in situ) PMID:16824687; 1 more
- Htr3a: (TS25, RNA in situ) PMID:25409778
- Htr4: (TS25, immunohistochemistry) PMID:19998416
- Htr6: (TS25, RNA in situ) PMID:25078650; (TS25, immunohistochemistry) PMID:25078650; 3 more
- Htra1: (TS22, RNA in situ) PMID:20798045
- Hunk: (TS22, RNA in situ) PMID:34321999
- Hyou1: (TS22, RNA in situ) PMID:34321999
- Ica1: (TS22, RNA in situ) PMID:34321999
- Icmt: (TS22, RNA in situ) PMID:34321999
- Id2: (TS23, RNA in situ) PMID:8224536; (TS23, RNA in situ) PMID:15229646; 4 more
- Id4: (TS24, RNA in situ) PMID:20436479; (TS22, RNA in situ) PMID:34321999; 3 more
- Ide: (TS22, RNA in situ) PMID:34321999
- Idh1 (isocitrate dehydrogenase 1 (NADP+), soluble): (TS22, RNA in situ) PMID:19521500
- Idh3a: (TS22, RNA in situ) PMID:19521500
- Ier3ip1: (TS22, RNA in situ) PMID:34321999
- Ier5: (TS22, RNA in situ) PMID:34321999
- Ifi205 (interferon activated gene 205): (TS22, RNA in situ) PMID:34321999
- Ifitm2: (TS22, RNA in situ) PMID:34321999
- Ifngr1: (TS22, RNA in situ) PMID:21862448
- Ifngr2: (TS22, RNA in situ) PMID:34321999
- Ift172: (TS22, RNA in situ) PMID:34321999
- Igbp1: (TS22, RNA in situ) PMID:34321999
- Igdcc3: (TS24, RNA in situ) PMID:20436479; (TS22, RNA in situ) PMID:20436479; 1 more
- Igf2: (TS22, RNA in situ) PMID:20436479; (TS20, RNA in situ) PMID:20436479; 1 more
- Igf2bp1: (TS24, RNA in situ) PMID:20436479; (TS20, RNA in situ) PMID:20436479; 2 more
- Igf2r: (TS22, RNA in situ) PMID:34321999
- Igfbp2: (TS20, RNA in situ) PMID:20436479; (TS22, RNA in situ) PMID:20436479; 1 more
- Igfbp3: (TS24, RNA in situ) PMID:33903225; (TS22, RNA in situ) PMID:34321999
- Igfbp5: (TS24, RNA in situ) PMID:20436479; (TS20, RNA in situ) PMID:20436479; 1 more
- Igfbpl1: (TS26, RNA in situ) PMID:17175204; (TS22, RNA in situ) PMID:17175204; 2 more
- Iglon5: (TS24, RNA in situ) PMID:34599206; (TS27, RNA in situ) PMID:34599206
- Igsf1: (TS24, RNA in situ) PMID:20436479; (TS20, RNA in situ) PMID:20436479; 1 more
- Igsf21: (TS22, RNA in situ) PMID:34321999
- Igsf8: (TS23, RNA in situ) PMID:12595239
- Ikbkb: (TS22, RNA in situ) PMID:34321999
- Ikzf4: (TS22, RNA in situ) PMID:10218586
- Il17rd: (TS22, RNA in situ) PMID:34321999
- Il1rap: (TS22, RNA in situ) PMID:20436479; (TS20, RNA in situ) PMID:20436479; 1 more
- Il1rapl1: (TS22, RNA in situ) PMID:34321999
- Il6st: (TS22, immunohistochemistry) PMID:17179859; (TS22, immunohistochemistry) PMID:12097503; 2 more
- Ilk: (TS22, RNA in situ) PMID:34321999
- Ina: (TS22, RNA in situ) PMID:34321999
- Inf2: (TS22, RNA in situ) PMID:34321999
- Ing1: (TS22, RNA in situ) PMID:34321999
- Ing4: (TS22, RNA in situ) PMID:19521500
- Inhba: (TS22, RNA in situ) PMID:34321999
- Ino80e: (TS22, RNA in situ) PMID:34321999; (TS22, RNA in situ) PMID:30186101
- Inpp5d: (TS22, RNA in situ) PMID:34321999
- Inpp5e: (TS22, RNA in situ) PMID:34321999
- Insm1: (TS21, RNA in situ) PMID:18205207; (TS24, RNA in situ) PMID:20436479; 2 more
- Ints5: (TS20, RNA in situ) PMID:20436479; (TS24, RNA in situ) PMID:20436479; 1 more
- Ints7: (TS22, RNA in situ) PMID:34321999
- Ints8: (TS22, RNA in situ) PMID:34321999
- Invs: (TS22, RNA in situ) PMID:34321999
- Ip6k1: (TS22, RNA in situ) PMID:34321999
- Ipo5: (TS22, RNA in situ) PMID:34321999
- Ipo8: (TS22, RNA in situ) PMID:30042658; (TS26, RNA in situ) PMID:30042658
- Ireb2: (TS22, RNA in situ) PMID:34321999
- Irgq: (TS22, RNA in situ) PMID:34321999
- Irs4: (TS20, RNA in situ) PMID:20436479
- Irx3: (TS22, RNA in situ) PMID:34321999
- Irx5: (TS24, RNA in situ) PMID:20436479; (TS20, RNA in situ) PMID:20436479; 1 more
- Isca1: (TS22, RNA in situ) PMID:19521500
- Isl1: (TS22, RNA in situ) PMID:20436479; (TS22, RNA in situ) PMID:19521500; 2 more
- Islr2 (immunoglobulin superfamily containing leucine-rich repeat 2): (TS24, RNA in situ) PMID:20436479; (TS20, RNA in situ) PMID:20436479; 2 more
- Isy1 (spliceosome associated protein): (TS22, RNA in situ) PMID:34321999
- Itga3: (TS24, immunohistochemistry) PMID:10069334
- Itga6: (TS22, RNA in situ) PMID:34321999

Identifier: EMAPA:32711
Parent terms: part of cerebral cortex
